Organism: Homo sapiens
Source: Harmonizome dataset GO Biological Process Annotations 2023
Set type: biological process
Association: gene-biological process associations from curated gene annotations
Measurement: association by literature curation

Genes (17):
SARM1, PINK1, COX18, LOC122513141, MARCHF5, MAIP1, MAVS, FKBP8, HK2, MTCH2, LRRK2, RALA, RNF186, AKT1, DNAJA1, HK1, ISG15

Set: protein localization to mitochondrion
A process in which a protein is transported to, or maintained in, a location within the mitochondrion. (Gene Ontology, GO_0070585)
Link: http://amigo.geneontology.org/amigo/term/GO_0070585
